Gene set: AGel amyloidosis ORPHA:85448
Species: Homo sapiens
Database: Enrichr library Orphanet Augmented 2021
Set type: genes associated with a disease
Resource: http://www.orphadata.org/

Genes (101):
A2M, ABLIM3, ACVRL1, ADIRF, AQP1, ARHGEF10L, ARHGEF40, ARSD, ASAH1, C1QA, C1QB, C1QC, C1QTNF5, C3, CALCOCO1, CCDC149, CD9, CDC42EP5, CEBPD, CLEC3B, COL8A2, COPZ2, CPQ, CST3, CTSB,
CTSD, CUEDC1, CYBRD1, CYP27A1, DAB2, DEPP1, EFEMP2, EMP1, ENG, EPAS1, FAM114A1, FAM20C, FCGRT, FMOD, GASK1B, GPNMB, GPX3, GSN, H6PD, HNMT, HTRA1, IFITM3, IGFBP7, IL13RA1, IL1R1,
ITGB5, ITM2B, ITPRIPL2, KIF13A, KLF4, LAMB2, LEPROT, LGALS3, LPAR1, LRP1, LRP10, LTBP2, LTBR, LYNX1, MGLL, MMP14, MYL9, MYOF, OLFML2B, PDK4, PINK1, PLAC9, PSAP, PXDC1, RAB7B,
RIN2, RNASE1, SASH1, SEC16B, SERPINB6, SERPING1, SIRPA, SLC27A1, SOD3, SRPX2, SSPN, STOM, TGFBI, TGM2, THBD, TIMP2, TIMP3, TK2, TMBIM1, TNS1, TNS3, TREM2, TRPM4, VAMP3, VWF,
ZBTB47
